Organism: Caenorhabditis elegans
Source: WormEnrichr library GO Biological Process AutoRIF
Set type: genes linked to the term through PubMed papers that mention both

Genes (118):
- age-1 (Phosphatidylinositol 3-kinase age-1)
- air-2 (Aurora/IPL1-related protein kinase 2)
- anc-1 (Calponin-homology (CH) domain-containing protein;KASH domain-containing protein;Nuclear anchorage protein 1)
- asm-3 (Putative sphingomyelin phosphodiesterase asm-3;Sphingomyelin phosphodiesterase)
- atfs-1 (Stress activated transcription factor atfs-1)
- bar-1 (Beta-catenin/armadillo-related protein 1)
- bris-1 (SEC7 domain-containing protein)
- C30H6.8 (protein-disulfide reductase)
- cah-1 (Alpha-carbonic anhydrase domain-containing protein;Putative carbonic anhydrase-like protein 1)
- cah-6 (Carbonic anhydrase)
- cdc-6 (Cell division control protein)
- cdt-1 (CDT1 Geminin-binding domain-containing protein)
- ceh-20 (Homeobox protein ceh-20)
- cgh-1 (ATP-dependent RNA helicase cgh-1)
- chn-1 (E3 ubiquitin-protein ligase CHIP)
- cki-1 (Cyclin-dependent kinase inhibitor 1)
- cmk-1 (Calcium/calmodulin-dependent protein kinase type 1)
- ctl-1 (Catalase-2)
- cul-4 (Cullin-4)
- daf-11 (Receptor-type guanylate cyclase daf-11;guanylate cyclase)
- daf-16 (Forkhead box protein O)
- daf-18 (Phosphatidylinositol 3,4,5-trisphosphate 3-phosphatase and dual-specificity protein phosphatase daf-18)
- daf-2 (Insulin-like receptor subunit beta;Protein kinase domain-containing protein;receptor protein-tyrosine kinase)
- dao-4 (Protein dao-4)
- dod-19 (Downstream Of DAF-16 (regulated by DAF-16);GH131_N domain-containing protein;IgGFc_binding domain-containing protein)
- dod-3 (Downstream Of DAF-16 (regulated by DAF-16))
- drh-3 (Helicase ATP-binding domain-containing protein)
- eak-7 (MTOR-associated protein MEAK7)
- egl-4 (cGMP-dependent protein kinase;cGMP-dependent protein kinase egl-4)
- ego-1 (RNA-directed RNA polymerase)
- end-1 (GATA-type domain-containing protein)
- end-3 (GATA-type domain-containing protein)
- F48E8.3 (fumarate reductase (NADH))
- fkb-4 (peptidylprolyl isomerase)
- ftt-2 (14-3-3 domain-containing protein;14-3-3-like protein 2)
- fum-1 (putative fumarate hydratase, mitochondrial)
- gas-1 (putative NADH dehydrogenase)
- gcs-1 (Glutamate--cysteine ligase)
- gsk-3 (Glycogen synthase kinase-3)
- him-10 (Kinetochore protein Nuf2 homolog)
- him-8 (C2H2-type domain-containing protein)
- his-24 (Histone 24)
- hlh-30 (Helix-loop-helix protein 30)
- hsd-1 (3beta-hydroxysteroid dehydrogenase/Delta(5)-Delta(4) isomerase 1)
- hsf-1 (Heat shock transcription factor hsf-1)
- hsp-1 (Heat shock protein hsp-1)
- hsp-16.1 (Heat shock protein Hsp-16.1/Hsp-16.11)
- hsp-16.2 (Heat shock protein hsp-16.2;SHSP domain-containing protein)
- hsp-70 (Heat shock protein 70)
- hsp-90 (Heat shock protein 90)
- icl-1 (Malate synthase)
- ins-1 (Insulin-like peptide INSL5)
- ins-9 (INSulin related)
- kin-19 (Casein kinase I isoform alpha)
- klc-2 (Kinesin light chain)
- lbp-5 (Fatty acid-binding protein homolog 5)
- lbp-8 (Fatty acid-binding protein homolog 8)
- lig-4 (DNA ligase IV)
- lin-45 (Raf homolog serine/threonine-protein kinase)
- lipl-4 (Lipase lipl-4)
- lit-1 (Serine/threonine kinase NLK)
- mab-3 (Protein male abnormal 3)
- mdf-1 (uncharacterized protein)
- mdh-1 (Malate dehydrogenase, cytoplasmic)
- mel-28 (Protein mel-28)
- mes-2 (Histone-lysine N-methyltransferase mes-2)
- mes-3 (Polycomb protein mes-3)
- mes-4 (Histone-lysine N-methyltransferase mes-4)
- mes-6 (Polycomb protein mes-6)
- mev-1 (Succinate dehydrogenase cytochrome b560 subunit, mitochondrial)
- mkk-4 (MAP kinase kinase mkk-4)
- mpk-1 (Mitogen-activated protein kinase mpk-1)
- myrf-1 (Myelin regulatory factor homolog 1, N-terminal)
- myrf-2 (Myelin regulatory factor homolog 2, N-terminal)
- ncbp-1 (Nuclear cap-binding protein subunit 1)
- ncbp-2 (Nuclear cap-binding protein subunit 2)
- nekl-2 (Serine/threonine-protein kinase nekl-2)
- nhr-49 (NR LBD domain-containing protein;Nuclear hormone receptor family member nhr-49)
- nhr-80 (Nuclear hormone receptor family member nhr-80)
- nob-1 (Homeobox protein nob-1)
- npp-15 (Nuclear pore complex protein 15)
- nrde-3 (Nuclear RNAi defective-3 protein)
- ocr-2 (Ion transport domain-containing protein)
- odr-1 (guanylate cyclase)
- odr-3 (Guanine nucleotide-binding protein alpha-17 subunit)
- oga-1 (protein O-GlcNAcase)
- ogt-1 (UDP-N-acetylglucosamine--peptide N-acetylglucosaminyltransferase;protein O-GlcNAc transferase)
- ooc-5 (Torsin-like protein)
- oxi-1 (Ubiquitin-protein ligase E3B)
- pal-1 (Homeobox protein pal-1)
- pdhk-2 (putative)
- pmk-1 (Mitogen-activated protein kinase pmk-1)
- pop-1 (Protein pop-1)
- psa-3 (Transcriptional coregulator psa-3)
- puf-8 (PUM-HD domain-containing protein)
- rde-4 (DRBM domain-containing protein)
- sdha-2 (Succinate dehydrogenase)
- sir-2.1 (NAD-dependent protein deacetylase sir-2.1)
- skn-1 (BZIP domain-containing protein;Protein skinhead-1)
- sod-3 (Superoxide dismutase)
- sta-1 (Signal transducer and activator of transcription 1)
- tank-1 (Poly)
- tcer-1 (Transcription elongation regulator 1;WW domain-containing protein)
- tiar-2 (RRM domain-containing protein)
- tph-1 (Biopterin-dependent aromatic amino acid hydroxylase family profile domain-containing protein)
- trx-3 (protein-disulfide reductase)
- ubc-18 (Ubiquitin-conjugating enzyme E2 ubc-18)
- ubc-20 (UBC core domain-containing protein)
- ubc-22 (UBiquitin Conjugating enzyme)
- unc-116 (Kinesin heavy chain)
- unc-83 (KASH domain-containing protein;Nuclear migration protein unc-83)
- unc-84 (Nuclear migration and anchoring protein unc-84)
- vab-19 (ANK_REP_REGION domain-containing protein)
- wrm-1 (Armadillo repeat-containing protein wrm-1)
- wts-1 (Serine/threonine-protein kinase WARTS homolog)
- xpo-1 (Exportin-1 C-terminal domain-containing protein;Importin N-terminal domain-containing protein)
- yap-1 (Yes-associated protein homolog 1)
- zyg-12 (Zygote defective protein 12)

Set: protein export from nucleus (GO:0006611)
